Organism: Bos taurus
Source: Gene Ontology annotations
Aspect: molecular function
Evidence codes: IBA biological aspect of ancestor; IEA electronic annotation; ISS sequence or structural similarity

Genes annotated directly (4):
- EXD2: enables, IEA
- ISG20: enables, IEA
- POLG (DNA polymerase gamma, catalytic subunit): enables, IBA; IEA
- TATDN3 (TatD DNase domain containing 3): enables, IEA; ISS

GO term: single-stranded DNA 3'-5' DNA exonuclease activity
Catalysis of the sequential cleavage of mononucleotides from a free 3' terminus of a single-stranded DNA molecule.
Identifier: GO:0008310
Synonyms: single-stranded DNA 3'-5' exodeoxyribonuclease activity
Parent terms: is a 3'-5'-DNA exonuclease activity; is a single-stranded DNA exodeoxyribonuclease activity
